Organism: Mus musculus
Source: miEAA, miRTarBase mature

microRNAs (2):
mmu-miR-1199-5p, mmu-miR-302c-3p

microRNA set: Rundc1
